Organism: Danio rerio
Source: FishEnrichr library GO Biological Process 2018
Set type: genes annotated to a Gene Ontology biological process

Genes (17):
ago3b, cnot10, cnot7, dcp2, dhx34, dis3, dis3l, dis3l2, mettl16, mettl3, mrto4, nbas, pnrc2, supv3l1, tbp, upf1, ythdf2

Gene set: mRNA catabolic process (GO:0006402)
